PITPNC1 (Homo sapiens): relations recorded in curated interaction databases

PITPNC1 interacts with AGTRAP (IntAct/BioGRID/HPRD) [PMID 16189514, 19060904, 25416956, 32296183]; ANKS6 (IntAct/BioGRID) [PMID 32296183]; CACFD1 (IntAct/BioGRID) [PMID 32296183]; CMTM5 (IntAct/BioGRID) [PMID 25416956, 32296183]; DGAT2L6 (IntAct/BioGRID) [PMID 32296183]; GSG1 (IntAct/BioGRID) [PMID 32296183]; HTATIP2 (IntAct/BioGRID) [PMID 32296183]; KATNAL1 (IntAct/BioGRID) [PMID 32296183]; MAL2 (IntAct/BioGRID) [PMID 32296183]; RAB1B (IntAct) [PMID 26977884]; REEP5 (IntAct/BioGRID) [PMID 32296183]; RIGI (BioGRID) [PMID 32513696]; SCAMP5 (IntAct/BioGRID) [PMID 32296183]; SMPD2 (IntAct/BioGRID) [PMID 32296183]; SYP (IntAct/BioGRID) [PMID 32296183]; TNFRSF10D (IntAct/BioGRID) [PMID 32296183]; TRIM67 (BioGRID) [PMID 36215168]; YWHAB (IntAct/BioGRID) [PMID 26977884, 36931259]; YWHAE (IntAct) [PMID 26977884]; YWHAG (IntAct/BioGRID) [PMID 26977884, 36931259]; YWHAH (IntAct/BioGRID) [PMID 26977884, 36931259]; YWHAQ (IntAct) [PMID 26977884]; YWHAZ (IntAct/BioGRID) [PMID 26977884, 36931259].